Human rhinovirus B86 1B
Homo sapiens, Enrichr library Virus-Host PPI P-HIPSTer 2020

Set type: human proteins that interact, or are predicted to interact, with a virus or viral protein
Resource: http://phipster.org/

Genes (32):
- APP (amyloid beta precursor protein)
- BAG3 (BAG cochaperone 3)
- C4BPA (complement component 4 binding protein alpha)
- CD101 (CD101 molecule)
- CD46 (CD46 molecule)
- CD55 (CD55 molecule (Cromer blood group))
- CD8A (CD8 subunit alpha)
- CSMD1 (CUB and Sushi multiple domains 1)
- CSMD2 (CUB and Sushi multiple domains 2)
- CSMD3 (CUB and Sushi multiple domains 3)
- CSNK2A1 (casein kinase 2 alpha 1)
- ELAVL1 (ELAV like RNA binding protein 1)
- ESR1 (estrogen receptor 1)
- FN1 (fibronectin 1)
- GRB2 (growth factor receptor bound protein 2)
- ICAM1 (intercellular adhesion molecule 1)
- IGSF3 (immunoglobulin superfamily member 3)
- LAMA2 (laminin subunit alpha 2)
- NPM1 (nucleophosmin 1)
- SELP (selectin P)
- SFN (stratifin)
- SRC (SRC proto-oncogene, non-receptor tyrosine kinase)
- STAT1 (signal transducer and activator of transcription 1)
- STAT3 (signal transducer and activator of transcription 3)
- SVEP1 (sushi, von Willebrand factor type A, EGF and pentraxin domain containing 1)
- TIMD4 (T cell immunoglobulin and mucin domain containing 4)
- YWHAB (tyrosine 3-monooxygenase/tryptophan 5-monooxygenase activation protein beta)
- YWHAE (tyrosine 3-monooxygenase/tryptophan 5-monooxygenase activation protein epsilon)
- YWHAG (tyrosine 3-monooxygenase/tryptophan 5-monooxygenase activation protein gamma)
- YWHAH (tyrosine 3-monooxygenase/tryptophan 5-monooxygenase activation protein eta)
- YWHAQ (tyrosine 3-monooxygenase/tryptophan 5-monooxygenase activation protein theta)
- YWHAZ (tyrosine 3-monooxygenase/tryptophan 5-monooxygenase activation protein zeta)
